Pathway: Famotidine Action Pathway
Species: Mus musculus
Database: SMPDB, Enrichment Map gene sets
Identifier: SMP0000231
Note: members projected from human orthologs

Genes (9):
- Atp4a (ATPase, H+/K+ exchanging, gastric, alpha polypeptide)
- Atp4b (ATPase, H+/K+ exchanging, beta polypeptide)
- Ca1 (carbonic anhydrase 1)
- Cckbr (cholecystokinin B receptor)
- Chrm3 (cholinergic receptor, muscarinic 3, cardiac)
- Gast (gastrin)
- Hrh2 (histamine receptor H2)
- Sst (somatostatin)
- Sstr4 (somatostatin receptor 4)
